Organism: Bos taurus
Source: Gene Ontology annotations
Aspect: cellular component
Evidence codes: IBA biological aspect of ancestor; IEA electronic annotation; ISS sequence or structural similarity

Genes annotated directly (3):
- BMI1 (BMI1 proto-oncogene, polycomb ring finger): part of, ISS; IEA
- RNF168 (ring finger protein 168): part of, ISS; IEA
- RNF8 (ring finger protein 8): part of, ISS; IBA; IEA

Genes annotated directly: part of, IEA (38):
MIB2, PPIL2, RANBP9, MEGF8, ELOC, A0AAA9TND4, KCMF1, RNF2, ASB2, G3MXN8, TOPORS, NEDD4, TRAF2, UBOX5, RNF40, TRAF6, BRCC3, UBR4, RMND5A, DYRK2, MKLN1, KLHDC1, UBAC1, PRKN, UBE4B,
BRAP, FBXO8, STUB1, RNF123, DCUN1D1, UBE4A, RING1, WDSUB1, E1BJ20, LOC132343864, RANBP10, KLHDC2, ELOB

Genes annotated directly: part of, IBA (13):
- ANKIB1 (ankyrin repeat and IBR domain containing 1)
- ARIH1
- ARIH2
- FEM1A (fem-1 homolog A)
- FEM1C (fem-1 homolog C)
- RNF144A (ring finger protein 144A)
- RNF144B (ring finger protein 144B)
- RNF19A
- RNF19B (ring finger protein 19B)
- UBE3D
- UBR2
- UBR3
- YPEL5 (yippee like 5)

Genes annotated directly: part of, ISS (5):
UBE2N, RNF20, FBXO7, UBE2V1, ARMC8

Genes annotated directly: part of, IBA; IEA (4):
ASB1, GID8, RNF11, UBR1

Further genes annotated to more specific terms (210):
KLHDC10 KLHL22 PHC3 CDC27 SPOP FBXO45 KLHL23 FBXL4 PCGF3 KLHL12 KLHL38 KLHL30 ZSWIM5 BRCA2 A0AAA9TGT8 ANAPC11 UBE2C DDB1 WDR77 KLHL20 KLHL10 RNF31 PEF1 KCTD17 DTL
DET1 UBE2S CDC26 FBXL7 BRCA1 FBXO42 HDAC6 KLHL21 OS9 FBXO17 WDTC1 FBXL15 UBE2A FBXO9 KBTBD12 KLHL2 ASB4 DCAF11 KLHL25 KLHL6 DCAF17 GLMN SKP1 FBXL5 A0A3Q1M862
FBXO6 KLHL9 FBXO25 KBTBD8 LOC786995 RNF7 KLHL42 KLHL7 UBE2J1 FBXO39 CKS1B COMMD1 DCAF13 KLHL3 ANAPC7 FBXW8 FBXO32 PCGF1 CKS2 LOC112448833 RAD51 CBX4 CDC20B TRIM21 IVNS1ABP
KLHDC3 PHC2 FBXL2 LOC616656 CACYBP UBE2B FBXO46 CDC23 SPOPL TMEM183A FBXO11 KCTD5 ANAPC15 LRR1 SAMD7 KLHL29 KLHL36 DMAC2 BABAM2 ASB14 DCAF1 RBX1 CUL3 CUL4A SPSB3
AMBRA1 FBXO15 ANAPC16 RBCK1 KLHL11 SHARPIN LOC517884 SPSB1 FBXW7 CBX7 FBXO3 NCCRP1 USP47 TRPC4AP SYVN1 FBXL18 BTRC CDC20 PCGF6 SOCS7 ANAPC2 FBXL6 FBXL22 CUL1 FBXL21
DCAF16 APPBP2 LOC100299783 FBXO4 KBTBD6 ERLEC1 ANAPC5 FBXL3 FBXO44 MAEA ASB7 ANAPC13 ANAPC1 KLHL8 CAND1 LRRC58 CCIN ANAPC10 CUL7 LOC112446327 FBXL17 ASB11 OTULIN SPSB4 KLHL17
ZSWIM8 KLHL24 CRBN DEPDC5 KCTD13 KBTBD13 ZSWIM6 CUL9 CCNF TNFAIP1 KCTD2 VCP SKP2 DCAF12 SOCS2 UBE2U LOC100139549 LOC112445142 LRRC75A PCGF2 FBXL20 FBXW5 ZYG11A FBXL8 BBS5
PCMTD1 DCAF10 SEL1L FBXL14 LRRC41 ZER1 DCAF8 ERCC8 CUL2 KLHL32 ENC1 KLHL4 F1MKA7 FBXL12 BARD1 PCGF5 DDA1 PHC1 ANAPC4 ARMC5 CDC16 CUL4B FBXO48 CBX2 LOC508086
KLHL27 AMN1 DDB2 FBXO2 KLHL15 KLHL13 CUL5 DCAF15 MAD2L2 DCAF4

GO term: ubiquitin ligase complex
A protein complex that includes a ubiquitin-protein ligase and enables ubiquitin protein ligase activity. The complex also contains other proteins that may confer substrate specificity on the complex.
Identifier: GO:0000151
Parent terms: is a intracellular protein-containing complex; is a transferase complex
Child terms with annotated genes: nuclear ubiquitin ligase complex (42); cytoplasmic ubiquitin ligase complex (11); cullin-RING ubiquitin ligase complex (188); HULC complex (5); GID complex (5); LUBAC complex (4); BRE1 E3 ubiquitin ligase complex (1); Parkin-FBXW7-Cul1 ubiquitin ligase complex (1)
